Nlrp12
Mus musculus, miEAA, NPInter mature

microRNAs (2):
mmu-miR-433-3p, mmu-miR-30a-3p
